histone H4K20 trimethyltransferase activity
Xenopus laevis, Gene Ontology annotations

Catalysis of the reaction: L-lysyl(20)-[histone H4] + 3 S-adenosyl-L-methionine = 3 H+ + N(6),N(6),N(6)-trimethyl-L-lysyl(20)-[histone H4] + 3 S-adenosyl-L-homocysteine. This reaction is the addition of three methyl groups to the lysine residue at position 20 of the histone H4 protein, producing histone H4K20me3.

Identifier: GO:0140943
Synonyms: histone H4K20 trimethylase activity; histone H4K20 trimethylation; histone lysine N-trimethyltransferase activity (H4-K20 specific)
Parent terms: is a histone H4K20 methyltransferase activity
Aspect: molecular function
Evidence codes: IEA electronic annotation

Genes annotated directly (1):
- smyd5.L (SMYD family member 5 L homeolog): enables, IEA
